# light-harvesting complex

Organism: Homo sapiens
Source: Harmonizome dataset COMPARTMENTS Text-mining Protein Localization Evidence Scores
Set type: cellular component
Association: protein-cellular component associations from automated text-mining of biomedical literature
Measurement: association by text-mining

A protein-pigment complex that may be closely or peripherally associated to photosynthetic reaction centers that participate in harvesting and transferring radiant energy to the reaction center. (Gene Ontology, GO_0030076)

Genes (133):
PLOD1, CYP26A1, TSPO, SPX, BFSP2, NME1-NME2, NME2, ARPP21, DNPH1, CELSR3, RPE, MGAM, LHPP, IMPACT, EFS, NPDC1, GPR152, CACNB4, CPA2, CARS1, TGM1, DECR1, CGA, AIP, CPA1,
TXN, RNH1, AP2B1, GNAL, PECR, JTB, ALLC, ATP5PO, CDC42EP5, PLCE1, APC2, CDIPT, HOXC6, NVL, ZBTB17, GSX1, CPE, RPL3, RHO, SRI, PGAP3, UQCRFS1, DYNLL1, TBCB, SMAD4,
TP53INP1, MED4, ZNF224, AKTIP, NBPF10, AP2S1, AP1S1, PGRMC2, GZMM, YME1L1, FDPS, TRIM10, TRIM26, RBBP9, TRIM15, HACD3, ATP12A, ATP4A, CFL1, NLN, FBXO17, CPEB1, ATP5PF, LTA4H, SARS1,
PERP, CLEC3A, OVGP1, CYP4V2, CLEC2B, SOD2, CLEC10A, CFAP410, FEN1, NCF4, YJU2B, MTO1, CA1, LRP5, DNAH8, NADK, NBR1, CAND2, RHOA, IGBP1, DCD, NUMBL, CPLX1, GPT, LHB,
OSTC, MRS2, METTL13, CHL1, DDX5, PADI4, ENPP2, CLPS, GYPA, RAF1, CDSN, ACKR5, GLDC, SAMHD1, PORCN, FUCA1, SERPINB6, FES, ADAMTS2, SLC25A3, FDXR, TTR, STOM, CLPP, PYGB,
PYGL, PYGM, TFAP2A, NME3, TSKU, NME4, TBK1, SHMT1
